Ric1-Rgp1 guanyl-nucleotide exchange factor complex
Mus musculus, Gene Ontology annotations

A protein complex that acts as a nucleotide exchange factor for the GTPase Ypt6p, and is required for fusion of endosome-derived vesicles with the Golgi.

Identifier: GO:0034066
Parent terms: is a guanyl-nucleotide exchange factor complex; part of Golgi apparatus
Aspect: cellular component
Evidence codes: IBA biological aspect of ancestor; IEA electronic annotation; ISO sequence orthology; ISS sequence or structural similarity

Genes annotated directly (2):
- Rgp1 (RAB6A GEF compex partner 1): part of, ISS; IBA; IEA; ISO
- Ric1 (RAB6A GEF complex partner 1): part of, IEA; ISS; IBA; ISO
